Gene set: brain ischemia
Species: Homo sapiens
Database: Harmonizome dataset DISEASES Text-mining Gene-Disease Association Evidence Scores
Set type: disease
Association: gene-disease associations from automated text-mining of biomedical literature
Measurement: association by text-mining

Genes (449):
PLAT, DLG4, MAP3K11, RBFOX3, GRIN2A, SLC8A2, BDNF, CASP3, EIF2S1, ASIC1, AIF1, HSPA4, SLC24A1, SLC1A2, AFG2A, SCAI, MAP2, SLC8A1, GFAP, DCX, SOD2, JUN, SUMO3, SUMO2, TRPM7,
CA4, KCNK4, BAX, KCNK13, CA1, HMOX1, NOS3, MMP9, ICAM1, AQP4, CRP, PVALB, ADORA1, NES, AKT1, ACE, IL1B, FOS, DNTT, S100B, MAPK8, ELF2, TNF, PTGS2, PITPNA,
EIF4G1, CEPT1, CALM3, GRIN2B, F2, CALM2, CA13, CALM1, HSPA8, FOXJ2, KCNK2, CIRBP, ATP6V0D1, FGF2, SRC, ODC1, PARP1, SELP, CAT, GPR12, MMD, APOE, FYN, BCL2L1, DECR1,
CAMK2G, EIF3E, NGF, IL6, ALG10, SLC1A6, GPX1, TEX2, F5, GPX5, PPBP, CLDN5, GPX4, NOS2, RAB33B, HAAO, EIF2AK3, F3, ZC3H12A, CAST, TLR4, PLA2G1B, PLSCR3, ADORA3, NTF3,
ALB, GRIK2, KMO, EDA, ENO2, HMGB1, PLCB1, COL14A1, HSPA1A, SLC1A3, EEF2, OCLN, DNAJB1, FBXL15, DNAH8, PROS1, OR13J1, MTHFR, VWF, PCLAF, GPR6, FOXO4, PF4, MAPT, NFATC2IP,
TXN, CASP9, DNM1, CNTNAP1, BCL2L11, GDNF, AIFM1, PPIF, GAP43, ERN1, CHORDC1, NRN1, ITGA2B, HYOU1, MMP2, ACVRL1, MAPK3, MAP3K6, MRS2, ATF6, CCDC27, NMT1, KYNU, CREB1, SLC22A8,
PTK2B, NEUROD6, XBP1, GRIA4, ATF4, NPS, YWHAG, FAIM2, SERPINC1, AGTR2, ASIC2, PICK1, KCNH1, NGB, GLUL, IGF1, MPO, NSF, AHRR, SELE, NOTCH3, DNAJA4, HIF1A, PTCH1, PARN,
GSK3B, EIF4G2, FABP3, CDK5, AQP9, GRIA1, HSPA1B, INCA1, KCNJ13, NOTCH4, KCNH5, IFRD1, UBE2G1, FLRT3, CCL2, SNAP25, UQCRC2, UFM1, GRM2, CHPT1, TXN2, SLC1A4, ATP5MC2, GOLGA3, AMY2A,
PPARG, AP4M1, NDFIP1, TJP1, NCBP3, RELA, PARG, ITGAM, NLE1, ALOXE3, TSPO, GPR3, GRIK1, ADM, MT2A, INS, SMTNL1, MGAM, GRM5, SYN1, NCAN, NFKBIA, EPOR, NCOA1, KCNK10,
SYT4, SLC24A4, EDN1, SLC24A3, COX4I1, AAMP, PTGES, CNR1, FNTA, NAPEPLD, PLCB4, TTBK1, DDIT3, OR4F29, PYDC1, PRDX3, SELENOI, P4HB, PLCH2, BCL2, EIF4EBP2, LCN2, UBE2G2, ADAMTS8, GADD45G,
ADCYAP1, PPP1R15A, IL31RA, ALOX12B, TNNI3, DUOX1, NT5E, GAPDH, MAP4, GBP2, ICAM5, ASAH2, BECN1, ADORA2A, NLGN2, TFRC, UBIAD1, MACROD2, NOTCH1, DUOX2, F8, CAMK2A, LDLRAD4, SMUG1, IL10,
MAP4K1, VCAM1, SPON2, NPY, POLE3, ST3GAL5, PSMC6, TIMP1, HMGCR, FFAR1, ATF3, FOXO6, PLG, TP53, CRADD, VIM, MLX, UPF1, NDUFB11, AGER, HSPD1, SLC17A8, ARHGDIA, IDO1, HSF1,
MOCS2, CLEC3B, ACHE, PTGDS, SIRT1, P2RY1, GRIA2, BACE2, FOXO1, SST, MAGEE1, CKLF, EIF4E, GABBR1, IL1RN, ESAM, CYSLTR2, UBE2I, HSPA5, PGF, CREB3L1, SLC7A11, PIAS2, SLC1A5, SERPINE1,
PTGIR, CREB3L2, ITPR2, GLB1, OR10K1, PDYN, NHP2, PLA2G7, PTGES3, TAP1, RRAS2, PIAS4, PHLPP2, CAPN2, NPR1, GUCY2C, RBM3, NDUFA13, GRM1, SIRPA, HMOX2, ANXA5, CTSS, AK6, COG2,
NFAT5, GDI2, CNST, CRH, NLGN1, TBXA2R, TNFRSF1A, ATAD3C, CDKN3, CD200, GAD1, ELAVL1, HCRTR1, TIGAR, PTH1R, TRAF5, G6PD, MCAT, GPR162, DAP, DKK1, MSI1, C1QTNF12, MAOB, MAPK14,
SYP, EHF, INA, CETP, PRKAR1A, LRP5, CALCA, FBXO2, FABP9, FAM131C, FLVCR2, CTPS1, PPP1R12A, DR1, EIF2B5, TSPAN10, KYAT1, ATP4A, ATP12A, ANGPTL6, ALOX15B, FUCA1, PHLDA1, HSPBP1, APOB,
GRIN2C, PFAS, MEMO1, MAPK10, TFPI, PENK, AMH, GP6, BHLHE40, SUMO1, AANAT, BCHE, GCKR, CD14, PPT2, MAPK7, SRD5A1, QPCT, CLCA4, DPP7, ERCC6L, WRAP73, DBN1, PTK2, IGLV5-52,
ZBTB48, PER1, DPP9, F7, CLCN6, LRG1, CLCA2, CYBA, DFFB, CUTA, CYP2C19, RAD21, CLIP1, BAGE2, GDF15, LARS1, CA14, DPP8, BPGM, POLL, GAD2, NTRK2, ATF2, COCH
